mmu-miR-6407
Mus musculus, DIANA-TarBase v9

Targets supported by HITS-CLIP (2):
Atad2b, Nfatc2ip
